# positive regulation of calcium ion-dependent exocytosis of neurotransmitter

Organism: Mus musculus
Source: Gene Ontology annotations
Aspect: biological process
Evidence codes: IMP mutant phenotype; ISO sequence orthology

Any process that activates or increases the frequency, rate or extent of calcium ion-dependent exocytosis of neurotransmitter.

Genes annotated directly (3):
- Cacna1b (calcium channel, voltage-dependent, N type, alpha 1B subunit): involved in, ISO
- Ppp3ca (protein phosphatase 3, catalytic subunit, alpha isoform): acts upstream of or within, ISO
- Syt1 (synaptotagmin I): involved in, IMP PMID:11242035

Identifier: GO:1903235
Synonyms: up regulation of calcium ion-dependent exocytosis of neurotransmitter; up-regulation of calcium ion-dependent exocytosis of neurotransmitter; upregulation of calcium ion-dependent exocytosis of neurotransmitter
Parent terms: is a positive regulation of calcium ion-dependent exocytosis; is a regulation of calcium ion-dependent exocytosis of neurotransmitter; is a positive regulation of synaptic vesicle exocytosis
Regulates: positively regulates calcium ion-regulated exocytosis of neurotransmitter
